Organism: Homo sapiens
Source: Enrichr library Rummagene signatures
Set type: gene sets mined from supplementary tables of open-access papers
Resource: https://rummagene.com/

Labelled down (913):
ABCF2-H2BK1, SLC25A3, KRT81, IKZF3, SPRN, EHD1, ZBTB48, CWC22, RCE1, ARRDC3, MKLN1, CDK13, IFT20, RLF, RNF6, KPNA1, RAB7B, NIPAL1, H2AC25, RAP1GAP2, SCG5, CPEB1, EPB41L4A, EGR2, POLR2A,
ARID4B, MTMR11, DKK1, EFNA1, ZNF595, BEX2, ABRAXAS2, SRPRA, GSTO2, CAVIN1, LTO1, PTPRK, RRAGA, NHS, SMOX, CLRN1, ZDHHC11, CHMP4BP1, SPATA31A3, SLC22A23, CCAR2, ALCAM, BRWD1, IMMP1L, RGS2,
VPS37D, YTHDC1, SPRR2E, JUN, SLFN11, MR1, ARMCX3, BCCIP, SACK1F, UBE2H, CWC25, UGT1A3, NR3C1, SPHK1, ITGB2, IP6K2, ZFAND3, TEF, KCNK3, DRG1, ZNF728, PER2, TINF2, BIRC6, DLC1,
GOLGB1, SPATA31C2, SEC24D, ARL5B, SLC38A2, FICD, BTN2A1, SOCS2, TMEM97, TDG, IDS, RPAP2, TOGARAM1, CRY2, ABCC3, IL4R, H2AC4, MAP3K3, SCRG1, RASD1, SNRNP40, KCNH8, PABPC5, GNG5B, BRD1,
H4C12, SPRY4, REPS2, H4C8, POC1B, SDC2, RO60, JUND, ZNF622, CCPG1, SPRR2D, TMEM151A, UBA52, MOSPD1, ZHX2, LATS2, PPTC7, GSPT2, NAPB, CDKN1A, TMLHE, BMAL1, ALG2, ITGA3, AKIRIN2,
KCNMA1, VAMP2, H4C1, SLTM, FUBP1, PPP1R16A, NDRG1, HSPA1B, CITED2, GPER1, HSPA13, PEDS1, TXNL4B, ETS2, FAM133A, DTX3L, KLK6, RASSF5, SEC31A, JUNB, HYDIN, YOD1, TTC32, PHF21A, ANXA2P2,
IRF2BP2, SLC9A5, AGO2, TMEM79, RASA1, UBC, MSMO1, EYA2, GUCA1B, TPD52L2, KLHL20, FLRT2, SLU7, GGNBP2, SF3A1, PPP1R9A, BRPF3, SAP30BP, SYP, SPRR2A, AP3S2, DDAH1, TNC, TMEM207, ZNF398,
ALG11, GFPT1, RPL9, MKNK2, RYBP, PLPBP, BLOC1S2, ANGPTL4, TMEM167B, MBNL2, SERTAD1, PLRG1, CHORDC1, GCGR, FST, H4C9, ACVR2A, CHPF2, TRIM38, DDR1, CARD10, PRKRIP1, ZNF426, CRTC2, ZNF800,
ABLIM1, CAPN5, CSTF1, ARMCX6, GNG5, COL5A3, RBM18, ANKRD10, CDKN2B, SLC17A7, UFM1, FCGR3B, THUMPD2, SLC19A2, PRKCB, TENT5A, ELOVL4, CENPV, ONECUT2, METTL2A, RPL36A, SAP18, WIPI2, ABCF2, STRN,
CHMP4B, GABARAPL3, H2AC19, ARL9, H4C5, TTYH1, IL24, MED31, ATG12, ZMYM5, UPP1, BAG3, YPEL5, CTNNA1, HSPH1, AVPI1, EDC3, ZDHHC11B, FCGR3A, HOXC6, ECE2, MOB3A, BNIP1, SLC44A3, SCNM1,
SDC1, EAPP, WHAMM, YPEL4, METTL2B, AGO3, LMTK1, BTN2A3P, WDR25, H4C2, TNFRSF10C, JAGN1, LYPD1, CYP4F2, SNAPC1, HMGA1, MEX3B, PNRC2, RUNX2, TBC1D23, ZYX, ZNF718, ADAM32, GSTM3, CPEB3,
CLCF1, ZNF365, TNRC6A, MRFAP1, USP11, FGF9, CADM1, SH2D5, SDHAF2, ELP4, KDM5B, JPH3, TSC22D3, KRT10, FURIN, GREM2, PRPF6, PHF5A, IFITM3, PLPP7, RRAGB, NCOA7, GPRC5A, PRPF38A, ALKBH1,
ELK1, SAFB, ANKHD1, SLFN13, CYP4F12, ARID5B, ACYP2, ARHGAP12, UBE2L3, IGFBP3, TFIP11, CBX4, ZNF585B, PPP1R18, UGT1A4, KCTD13, FOS, IRX4, EIF4A2, SERF2, POLR3D, TUBB2B, PTPRE, CXADR, N4BP2L2,
SPATA31C1, MIS12, CCND2, HYCC2, IFITM1, PHLDA2, AKAP17A, RARA, MCOLN3, MRPL21, ZNF732, LGALS7B, DDX39A, IPCEF1, SNX22, SYT11, PMAIP1, ZNF607, RBM42, ABHD4, TMEM89, H2AC18, POLR3F, CAMK2N1, TSPYL2,
GNL3, RUNDC3B, POLR3A, POFUT2, IRF1, OGFOD1, AKAP8L, CSGALNACT1, EIF2B2, ELOB, DMPK, CCND1, ANKRD22, TXNDC11, H2AC20, ZNF608, GEM, GORASP2, FOXO1, JMJD1C, DNAJA1, CYP27B1, PRKAR1A, TOX2, CRABP2,
TRIM56, RSPH10B, CBLB, PRICKLE2, E2F6, RPL36AL, SYT15B, KCNF1, TCEA1, SLC2A14, DCBLD2, TOB1, ASPHD1, TRIM25, PDE4D, RSPH10B2, BICD1, IL21R, RPS19BP1, ABCB9, SORCS1, RALGPS2, STK38, H4C11, ADGRE2,
MXD1, SP110, DUSP5, ZNF136, SPRR2B, MAP2K3, TXNIP, RNF7, LEAP2, PCNX1, CASP4, CLIC4, STK40, SOST, TMEM91, FBRS, TICAM2, ZNF117, S100A13, EAF1, PRKAB1, GPN2, ENTPD3, ZNF726, NOL9,
PIBF1, EZR, MAFF, CGN, TNPO1, FRRS1, LRBA, GADD45B, SEH1L, UBE2Z, ZNF490, ZRSR2, ZNF716, PIM3, MFAP3, ALDH1A2, SLC22A5, DAGLB, CLK1, BDNF, TUG1, TMEM169, CCN2, GLS, CAV1,
RAE1, H4C4, ARID3B, RCAN1, RTL9, MAPKAPK2, H4C13, ADAM15, SIX4, CACNA1H, STRC, FOXO3, SPATA31A1, KHDRBS3, DGKD, FOSL2, SLC5A10, MAN1A2, BRSK1, SYF2, CASP5, YJU2B, HIC2, NFAT5, TMEM158,
TSC22D1, SPTY2D1, PPP1R13L, GJC2, H4C3, SGF29, TRIM50, COL7A1, MMP25, EFNB2, RAPH1, CD96, ARHGAP23, KDM7A, SPATA31A5, GRB14, YIPF6, DYRK3, WNK4, H4C15, DNAJB9, TMEM217B, TSSC4, NRIP3, BCL7C,
PTBP2, CLK3, MAP2K4, TRPM8, EIF1AD, SERPINB8, TMEM217, ATP6V0A2, SETX, IRS1, UTP14C, PEA15, BZW1, KCNG1, GNG11, CCNB1IP1, EID2, CYP4F11, GPRASP2, BEX1, VPS45, HERC4, RPL37, NR4A2, LMAN2L,
CDKL3, ITPRIP, DOCK3, PHLDA1, MAP1LC3B, NMNAT2, TNFRSF10A, MATCAP2, GAR1, ABCA1, CIRSR, PDGFA, HNRNPH3, FYTTD1, ZBTB38, AFF3, PDRG1, SIGIRR, ZNF585A, DNTTIP1, TCERG1L, SPATA31A7, NGDN, ZMYM2, SBK1,
CDKN2AIP, ARHGEF1, PPP1R3F, ADGRL1, RDH10, DHDH, SERTAD3, MRFAP1L1, BMI1, PMEPA1, SPATA31A6, H2BC13, SLC8A2, IFIH1, OSBPL3, CACNA1S, PSPC1, ANXA2, COMMD3-BMI1, UTY, FOSB, PTPRN, RUNX1, MAMLD1, WHR1,
DNAJB4, UBXN2B, SEC23IP, LARP1B, E2F5, AHI1, PTHLH, VEZF1, MTHFD2L, TUT7, CAB39L, ZNF124, EPB41L1, SIRT4, DNAJB6, BCL3, PRELID3A, FYN, CELSR3, DLG5, HNRNPDL, RBBP5, KIZ, SIRT1, BTN2A2,
ATF5, LSM8, IER5L, FBXO28, DENND5B, RASSF1, PHF21B, BUD31, DCUN1D3, RNASEL, UTP14A, TMEM222, RPS6KA3, ARRDC2, TRIM9, MEF2D, GCSAM, BEND7, SETBP1, PARP14, IGFBPL1, PITPNB, TRMT10B, ZFAND2A, SURF4,
KPNA4, PPBP, SH3BGRL3, NR2F1, CPEB4, RABL3, JMJD6, CTNNAL1, DCAF10, TRAPPC6B, SOX8, UBE2L5, PPP1R13B, PNISR, HCCS, BRF2, TMED5, PEDS1-UBE2V1, TNFSF13B, CMKLR2, LARP6, NPTX1, TSPYL6, OSBP, PEX13,
FNIP1, MRPS31, CLIP2, NME7, IGDCC4, SLC25A4, UBE2D2, GABRE, NAMPT, ARMCX5-GPRASP2, JADE1, UGT1A5, DLX1, LGALS8, NRP1, SEC24A, PIP4P1, MIDN, SEC22B, NUS1, UQCC1, GADD45A, PPP2R2A, WDR20, ZNF791,
H4C14, YIPF5, GOT1, INPP1, ZRSR2P1, KHDC4, VEGFA, SPRR2G, JMY, CEBPA, TNFRSF12A, RELB, TSC22D2, KLF6, ZRANB2, MED29, ARRDC4, STIM1, SORBS3, SLIT2, FBXO8, ZNF473, ZSWIM6, SALL1, SSR2,
DNAJC27, CADM4, H2BC5, RDH5, COPB2, DENND4C, PLCB1, GAD1, LAMA5, DPH3, EGR1, TMEM39A, NUB1, DPF2, WDR73, EIF5, NOCT, CRBN, BTG1, TRIM61, AMMECR1, RTN3, OVGP1, CSTF3, DDX43,
CSRNP1, DPH3P1, NEK11, HBEGF, ZBTB8A, DEDD2, UXT, KYNU, ANXA10, SYT15, FLVCR2, ZNF143, PPP1R15A, COG5, AVPR2, OSBPL10, TSPYL1, ANXA1, RAB21, GTF2IRD1, RNF180, OR9A4, NUP58, CCNT1, RUNX3,
PRR15L, ALS2, EP300, SLFN5, TRIM8, PGM3, TNFRSF10B, SPRR1A, IER2, SLC3A2, FSCN1, PDLIM4, HMGA2, USP36, ZNF670, METRNL, PDXK, UGDH, H1-2, SERTAD2, SETD5, RIOK3, NUFIP1, CALN1, TMEM41B,
PLAGL2, KLHL28, LY6G5C, FES, REG3G, ZMYM4, SCAMP4, FZD6, SPRR2F, FAT1, TTLL3, PUM1, PPP3CA, COG3, NAA16, RPL17, SMAP1, TANK, LTBP2, RPL28, ZNF708, RP9, BASP1, IL11, NGRN,
LDLR, DNAJB1, TNFRSF10D, DMWD, MAD1L1, ZBTB7A, H2AC8, ZNF90, ASS1, CRTAC1, ARF4, CHRM3, KLF10, AHR, LGALS7, KRT86, FXR2, TMEM185A, IL7R, SPOCD1, PPME1, MOB3C, OTUD1, ZFP36, SCG2,
RNF121, EGR3, PRRC2B, MYOF, ESS2, CUTA, UBLCP1, TAPT1, AXL, S100A10, TJP1, CDKN2A, TTC14, CNBP, GRB2, MRPL43, ARHGEF2, MAP1LC3B2, YAP1, GABARAPL1, HSPA5, TP53BP2, UPK1A, VPS13B, CYB5D1,
NPY5R, S100A11, FNDC3A, SLC2A3, NUPR1, PCF11, DUSP10, ZSWIM4, NFIL3, ANKHD1-EIF4EBP3, ADAP2, RBM34, ZMIZ2, GOLPH3L, CSRP1, FAM133B, H4C6, STRCP1, S100A16, HBP1, CLDN15, KLF5, CDK7, PSMC4, PLA2G4C,
TSLIG1, MEX3A, DCAF7, SERP1, DDIT3, SEMA6B, AKAP17BP, TAF13, MCL1, ADGRE5, RBM4, LEMD1, PANX2, PDE4B, RHOB, ARF1, SPATA31E1, JPH2, FBXL12, UBE2K, HINFP, CHIC2, ATF3, H4C16, RPF2,
LBH, SERPINH1, PARP6, TAF12, HSPA1A, AFTPH, PLAUR, SLCO3A1, DNAJB2, TSHZ3, GPC6, HUS1B, BCL6

Gene set: PMC5287109-supp Gad.290940.116 Supplemental Table 1.xlsx-MEM6 V MEM24 MEM6 down-TargetID
Study: PMC5287109
